23034410
Mus musculus, miEAA, miRBase Pubmed precursor

microRNAs (36):
mmu-mir-7226, mmu-mir-7233, mmu-mir-7242, mmu-mir-7229, mmu-mir-7231, mmu-mir-7240, mmu-mir-7222, mmu-mir-7238, mmu-mir-7212, mmu-mir-1982, mmu-mir-7219, mmu-mir-7215, mmu-mir-7227, mmu-mir-7241, mmu-mir-7224, mmu-mir-7234, mmu-mir-7228, mmu-mir-7213, mmu-mir-7210, mmu-mir-7232, mmu-mir-7225, mmu-mir-7216, mmu-mir-7223, mmu-mir-7217, mmu-mir-7239,
mmu-mir-7243, mmu-mir-7230, mmu-mir-7218, mmu-mir-7211, mmu-mir-7214, mmu-mir-7221, mmu-mir-7235, mmu-mir-7220, mmu-mir-3475, mmu-mir-7236, mmu-mir-7237
